Organism: Homo sapiens
Source: Harmonizome dataset GeneRIF Biological Term Annotations
Set type: biological term
Association: gene-biological term associations from literature-supported statements describing functions of genes
Measurement: association by literature curation

Genes (29):
- ADRB2 (adrenoceptor beta 2)
- ANKH (ANKH inorganic pyrophosphate transport regulator)
- AQP1 (aquaporin 1 (Colton blood group))
- CASP3 (caspase 3)
- CCL5 (C-C motif chemokine ligand 5)
- COMT (catechol-O-methyltransferase)
- DRD4 (dopamine receptor D4)
- ESR1 (estrogen receptor 1)
- FGF2 (fibroblast growth factor 2)
- FGFR1 (fibroblast growth factor receptor 1)
- FLT1 (fms related receptor tyrosine kinase 1)
- GLI2 (GLI family zinc finger 2)
- GSTM1 (glutathione S-transferase mu 1)
- HLA-DRB1 (major histocompatibility complex, class II, DR beta 1)
- IL11 (interleukin 11)
- IL6 (interleukin 6)
- MMP1 (matrix metallopeptidase 1)
- MMP3 (matrix metallopeptidase 3)
- MMP9 (matrix metallopeptidase 9)
- PLAU (plasminogen activator, urokinase)
- PLAUR (plasminogen activator, urokinase receptor)
- PTGS2 (prostaglandin-endoperoxide synthase 2)
- S100A12 (S100 calcium binding protein A12)
- SHOX (SHOX homeobox)
- TGFB1 (transforming growth factor beta 1)
- TNFRSF10B (TNF receptor superfamily member 10b)
- TNFSF10 (TNF superfamily member 10)
- TNFSF11 (TNF superfamily member 11)
- VEGFA (vascular endothelial growth factor A)

Gene set: temporomandibular
